# regulation of filopodium assembly

Organism: Dictyostelium discoideum
Source: Gene Ontology annotations
Aspect: biological process
Evidence codes: IEA electronic annotation; IMP mutant phenotype

Any process that modulates the frequency, rate or extent of the assembly of a filopodium, a thin, stiff protrusion extended by the leading edge of a motile cell such as a crawling fibroblast or amoeba, or an axonal growth cone.

Genes annotated directly (7):
- DDB_G0293920 (hypothetical protein): involved in, IMP PMID:33978708
- DDB_G0279649 (Arf GTPase activating protein): acts upstream of or within, IMP PMID:23264736
- cnrN (C2 tensin-type domain-containing protein): involved in, IEA
- phg2 (ARK family protein kinase): acts upstream of or within, IMP PMID:17371831
- pten (3-phosphatidylinositol 3-phosphatase): involved in, IEA
- arfA (ADP-ribosylation factor): involved in, IMP PMID:23264736
- racG (Rho GTPase): involved in, IMP PMID:16950926

Further genes annotated to more specific terms (4):
mgp1, mgp2, pakD, rasC

Identifier: GO:0051489
Synonyms: regulation of filopodia biosynthesis; regulation of filopodia formation; regulation of filopodium formation
Parent terms: is a regulation of plasma membrane bounded cell projection assembly
Regulates: regulates filopodium assembly
Child terms with annotated genes: negative regulation of filopodium assembly (4); positive regulation of filopodium assembly (2)
